# embryonic organ morphogenesis (GO:0048562)

Organism: Caenorhabditis elegans
Source: WormEnrichr library Coexpression Predicted GO Biological Process 2018
Set type: genes predicted for the term from their co-expression with genes already linked to it

Genes (75):
act-2 alg-2 ani-1 asd-1 bub-3 capg-2 ccr-4 cdk-1 cdl-1 ced-9 ctf-4 cyb-1 cyk-4 dpff-1 dpl-1 dscc-1 dsh-2 efl-1 emb-5 ergo-1 fzy-1 hcf-1 hcp-6 hel-1 hlh-2
hsr-9 icp-1 isw-1 jmjd-2 kle-2 lex-1 lin-35 lin-53 lin-54 lin-65 mcd-1 mcm-10 mcm-4 mcm-7 meg-3 mes-4 mis-12 mrg-1 nasp-2 ndc-80 npp-10 npp-8 nrde-3 patr-1 pbrm-1
pcn-1 phf-10 pig-1 plk-1 pola-1 pri-1 prp-19 ran-1 rfc-3 rnr-1 sdc-1 skp-1 sup-17 sur-2 swsn-2.2 T19H12.2 tam-1 tba-1 tlk-1 top-1 top-2 ulp-2 wdr-5.1 zen-4 zipt-2.4
